Organism: Caenorhabditis elegans
Source: Gene Ontology annotations
Aspect: molecular function
Evidence codes: IBA biological aspect of ancestor; IDA direct assay; IEA electronic annotation

Genes annotated directly (4):
- gen-1 (GEN1 Holliday junction resolvase homolog): enables, IDA PMID:20661466
- slx-1 (Structure-specific endonuclease subunit SLX1 homolog): contributes to, IDA PMID:22927825
- mus-81: enables, IEA; IBA
- eme-1: enables, IBA; IEA

GO term: crossover junction DNA endonuclease activity
Catalysis of the endonucleolytic cleavage at a junction such as a reciprocal single-stranded crossover between two homologous DNA duplexes (Holliday junction).
Identifier: GO:0008821
Synonyms: crossover junction endodeoxyribonuclease activity; crossover junction endoribonuclease activity; endodeoxyribonuclease RUS activity
Parent terms: is a DNA endonuclease activity, producing 3'-phosphomonoesters
